histone H4-K12 acetylation
Homo sapiens, Harmonizome dataset GO Biological Process Annotations 2023

The modification of histone H4 by the addition of an acetyl group to a lysine residue at position 12 of the histone. (Gene Ontology, GO_0043983)

Link: http://amigo.geneontology.org/amigo/term/GO_0043983
Set type: biological process
Association: gene-biological process associations from curated gene annotations
Measurement: association by literature curation

Genes (7):
- ING4 (inhibitor of growth family member 4)
- ING5 (inhibitor of growth family member 5)
- JADE1 (jade family PHD finger 1)
- JADE2 (jade family PHD finger 2)
- JADE3 (jade family PHD finger 3)
- KAT7 (lysine acetyltransferase 7)
- MEAF6 (MYST/Esa1 associated factor 6)
